# Fulminant hepatitis

Organism: Homo sapiens
Source: DisGeNET, all sources
Class: Disease or Syndrome

Score 0.1 to 0.3 (2):
- XIAP (X-linked inhibitor of apoptosis)
- SH2D1A (SH2 domain containing 1A)

Score below 0.1, mostly text-mined (55):
- TNF (tumor necrosis factor)
- FGL2 (fibrinogen like 2)
- C5AR1 (complement C5a receptor 1)
- NLRP3 (NLR family pyrin domain containing 3)
- F2 (coagulation factor II, thrombin)
- IFNG (interferon gamma)
- IL10 (interleukin 10)
- LTA (lymphotoxin alpha)
- NFE2L2 (NFE2 like bZIP transcription factor 2)
- NTSR1 (neurotensin receptor 1)
- NCKIPSD (NCK interacting protein with SH3 domain)
- KCTD9 (potassium channel tetramerization domain containing 9)
- AHI1 (Abelson helper integration site 1)
- IL33 (interleukin 33)
- AFM (afamin)
- APRT (adenine phosphoribosyltransferase)
- FAS (Fas cell surface death receptor)
- C5 (complement C5)
- CASP1 (caspase 1)
- CASP3 (caspase 3)
- MAP3K8 (mitogen-activated protein kinase kinase kinase 8)
- EXT1 (exostosin glycosyltransferase 1)
- GABPA (GA binding protein transcription factor subunit alpha)
- HMOX1 (heme oxygenase 1)
- IL1RN (interleukin 1 receptor antagonist)
- IL18 (interleukin 18)
- CXCL10 (C-X-C motif chemokine ligand 10)
- LGALS9 (galectin 9)
- MFAP1 (microfibril associated protein 1)
- NOS1 (nitric oxide synthase 1)
- NOS2 (nitric oxide synthase 2)
- PTPN11 (protein tyrosine phosphatase non-receptor type 11)
- PTPRO (protein tyrosine phosphatase receptor type O)
- REN (renin)
- TLR2 (toll like receptor 2)
- TLR4 (toll like receptor 4)
- TP53 (tumor protein p53)
- SCGB1A1 (secretoglobin family 1A member 1)
- NR0B2 (nuclear receptor subfamily 0 group B member 2)
- SOCS1 (suppressor of cytokine signaling 1)
- RIPK1 (receptor interacting serine/threonine kinase 1)
- NR1D1 (nuclear receptor subfamily 1 group D member 1)
- GPNMB (glycoprotein nmb)
- IVNS1ABP (influenza virus NS1A binding protein)
- CAMKK2 (calcium/calmodulin dependent protein kinase kinase 2)
- GTF2A1L (general transcription factor IIA subunit 1 like)
- STON1 (stonin 1)
- VSIG4 (V-set and immunoglobulin domain containing 4)
- KLRK1 (killer cell lectin like receptor K1)
- BBC3 (BCL2 binding component 3)
- ERVK-6 (endogenous retrovirus group K member 6, envelope)
- ASZ1 (ankyrin repeat, SAM and basic leucine zipper domain containing 1)
- STON1-GTF2A1L (STON1-GTF2A1L readthrough)
- KLRC4-KLRK1 (KLRC4-KLRK1 readthrough)
- ERVK-32 (endogenous retrovirus group K member 32, envelope)

UMLS: C0302809
